L-type voltage-gated calcium channel complex
Homo sapiens, Enrichr library Jensen COMPARTMENTS

Set type: proteins located in a subcellular compartment
Resource: http://compartments.jensenlab.org/

Genes (110):
PDZD2, ADCY8, RNPEP, DDX41, NGF, CACNA1B, CACNA1D, ARAF, KCNJ5, AKAP5, GRM1, CRTC1, CABP1, GSR, CAMTA2, SIGMAR1, CACNA1C, CACNA1E, IRAK2, CREB1, TRPM1, MTDH, NKX6-2, GRIN2A, CNR1,
CASK, MAP2K7, MAPK7, GNG13, OTOF, HTN3, GNAO1, SSTR2, PRKD1, BDNF, AKT1, TSHB, CALM2, CACNA1F, AP5B1, UCN2, ITPR1, NR4A2, CTNNA3, GJD2, GAD2, HJV, S100G, CACNB2, CDSN,
CARF, CMAS, CREBBP, OPN4, NKX2-2, APP, NFATC4, GRIN3A, NISCH, FTX, NEUROD1, CNGB1, RYR1, SACS, TRPV5, CAMTA1, AHNAK, CACNA1S, CACNA2D1, GRIN2C, RYR3, RGS11, OPRK1, NEUROG3, GLYATL1,
EFHD1, TRPV6, MAPK3, DUSP4, ANK3, GRIN2B, NTRK2, VIPR2, PDLIM5, SOX5, PHKA2, CACNA1G, SYN3, GRM3, PDE6B, RCAN1, GNB3, RS1, ITPR3, CLOCK, GNRH1, NFATC1, NKX6-1, CALM3, SRC,
PPCS, CAV1, SCN4A, RHAG, STIM1, GNL2, CABIN1, PTK2B, CALM1, EIF4G2
